# fat cell differentiation

Organism: Gallus gallus
Source: Gene Ontology annotations
Aspect: biological process
Evidence codes: IBA biological aspect of ancestor; IEA electronic annotation; ISS sequence or structural similarity

The process in which a relatively unspecialized cell acquires specialized features of an adipocyte, an animal connective tissue cell specialized for the synthesis and storage of fat.

Genes annotated directly (3):
- INHBB (inhibin beta B subunit): involved in, ISS; IEA
- TMEM120A (transmembrane protein 120A): involved in, IBA; IEA
- TMEM120B (transmembrane protein 120B): involved in, IBA; IEA

Genes annotated directly: involved in, IEA (29):
TRIM32, OSBPL8, SMAD6, GLIS1, CIDEA, GDF10, SENP2, GATA2, A0A8V0YHD2, C1QTNF3, LOC107057318, ZFPM2, NR4A1, MKKS, FFAR4, GRK5, PLCB1, STEAP4, A0A8V0ZU45, SDF4, TLE3, BBS4, LOC101748577, GDF6, CNTN2,
OSBPL11, NR4A3, TCF7L2, EP300

Further genes annotated to more specific terms (7):
ATF2, CTBP1, CTBP2, FAM83A, NPR2, SIRT1, ZNF423

Identifier: GO:0045444
Synonyms: adipocyte cell differentiation; adipocyte differentiation; adipose cell differentiation
Parent terms: is a cell differentiation
Child terms with annotated genes: white fat cell differentiation (9)
